Organism: Rattus norvegicus
Source: Alliance of Genome Resources disease annotations
Evidence codes: IEA electronic annotation

Associated genes (1):
- Dst (dystonin): implicated via orthology, IEA based on DST (Hsa)

Disease: lethal congenital contracture syndrome 12
A lethal congenital contracture syndrome characterized by onset in utero that results in death in utero or during the perinatal period unless there is significant medical intervention, including mechanical ventilation and parenteral/ tube-feeding; however these patients also die in infancy or in the first years of life that has material basis in homozygous mutation in the dystonin gene on chromosome 6p12.
Identifier: DOID:0061268
Parent terms: is a lethal congenital contracture syndrome
